Organism: Mus musculus (genes given as human orthologs)
Source: Harmonizome dataset Allen Brain Atlas Adult Mouse Brain Tissue Gene Expression Profiles
Set type: tissue
Association: gene-tissue associations by differential expression of gene across tissues
Measurement: gene expression by in situ hybridization

High expression (780):
ZRANB3, ADNP, KIF20A, GPI, GALE, MROH9, ABCB4, ZNF569, PDE3B, CABCOCO1, CMIP, TNRC6B, PKHD1L1, SIX6, MED14, RDM1, ADNP2, CENPB, TAB3, CCN1, RELL1, MAPK10, WDR11, COL5A1, VPS13A,
DNAI2, CLEC4M, SYPL2, PDLIM1, KLF15, LOC102723903, RBM18, RNF24, POLD3, RNF126, GALNT7, TRIB1, IPMK, ATP12A, TMEM217, PTGES3L, SRP68, DIAPH3, ENAM, TRMT44, SMNDC1, TMEM240, AK8, TOGARAM1, DMRT2,
RDH16, IL23A, ARFGEF1, DHH, H1-6, OXCT1, FPR2, SCAMP5, GUCY2D, ELL2, HERC4, CYP2C18, ABCG8, FBRSL1, FDX1, LRRC19, COQ10B, CERCAM, PPIF, PCDHA12, KCNMB3, TESMIN, OR1B1, TAS2R13, ADAMTS7,
IRAK1BP1, IL18R1, GRK6, CSRP3, POLR2G, TRDMT1, MKNK2, LRCOL1, MGRN1, CCDC125, PRSS38, TRIM38, ERMAP, NR4A3, MTERF2, CCDC39, IL38, INHBE, GABRG2, CDC42BPG, ZNF471, IREB2, FGR, USP2, AK2,
DTD2, GALNT9, CBX1, SCN9A, MNT, C3AR1, POLR2H, INTS15, TNFSF15, MYLIP, GRAMD1B, OR6B1, CCDC25, RIPOR3, AIPL1, MSRB1, PROCR, TMEM82, UBAP1, BEST1, CHRNA10, GPR15, CDCA3, OR2B11, ZNF335,
KLF9, PCDHB4, ARFIP1, TUBE1, CCDC146, PHF21B, RANBP3, LIMCH1, LTO1, SSTR4, PCDHA9, MEF2D, DSG3, IQGAP3, PDAP1, THG1L, RBM48, HSD17B6, VIPR1, IER5, PPME1, ARFIP2, SULT2B1, TLX1, NUP160,
BTBD8, ITGA5, SAA2-SAA4, PTPN7, GPATCH2L, IL17A, HOXD13, NOP53, CHRNG, HAL, DOK5, CWF19L2, EIF4A2, PAMR1, PCDHA3, TICAM2, FRMD6, FBLN2, CYTIP, TDRD1, DCAF6, MYL4, SLC15A5, YBX2, PTK2,
SF3B1, PILRB, POU4F2, PLEKHG5, TCAP, GDF5, RAB5IF, PTPRE, KAT14, IGSF9B, APBA2, CHIT1, SPATA2, SUN1, CTCF, FBN2, SI, HLTF, CYP24A1, NCALD, CDH19, ABRAXAS1, SUMO2, PITX3, TBR1,
FEZF2, CCDC166, FAM229B, SAG, FGF4, TMEM200A, EIF2B1, TLCD3B, NIPAL1, SH3GL2, SIX5, PPID, KIAA1217, TANC2, STC2, PQBP1, CDH12, RLN3, TMEM167B, APBB1IP, ZFAND4, NME7, AAMDC, ATF7, KRT6B,
TUT4, KCTD17, NDFIP2, TBC1D32, TBC1D24, TREM1, IL36A, ARC, GATD1, PCDHB12, RBL1, PDGFB, CATSPERG, PEX11A, NPHS1, RNF216, DOC2A, KHDRBS3, SLC10A1, IGFN1, PTPN20, NFIX, CRK, RUMY1, SPSB1,
SPIB, AKAP3, OR5I1, CDIPT, CD8A, TMEM44, DMXL2, GNG12, CST6, PCDHA10, PAK5, PHAF1, SLC60A1, KIAA0825, ATP6V1D, STX1B, YPEL3, CLSTN2, CXADR, CCND3, R3HDM2, ZNF606, KRTAP15-1, IPO11, FAM47A,
CCN2, NMD3, FANCL, CDC26, KRT80, PRKCB, UBE2I, DKK3, RGCC, ROBO3, FGF8, HSF1, RPRM, SERPINB13, TGM4, SLC25A53, GFOD2, LAMC2, CCDC12, C8orf34, TNFRSF13C, GPR146, CEP128, AFDN, SDK2,
H2AC4, CLK3, CNOT7, CYFIP2, MGAM, ZSCAN5B, NINL, FOS, HS6ST3, NECAP2, EEF1D, ETV5, C16orf90, PDCD1LG2, ASAP1, ANTXR2, ALDH3A1, CTDSP2, TLE4, PER1, PFKM, RTBDN, RPSA, NPTX2, FGF5,
STK40, DYNC2I1, KCNIP3, ADD1, ZNRF4, HUS1B, LRATD2, EFR3A, GADD45G, CCDC182, TCHHL1, ZNF426, PIAS2, IKZF5, PTPN2, ADAMTS9, TMEM139, ANKEF1, POP7, LGALS4, ACOT9, PARD3, HKDC1, UGT3A1, PLCL2,
C1orf56, THOC1, KCNN4, HSH2D, MYLK3, PLCZ1, TOX, RBM22, GNL1, SNCB, OR11A1, CFAP184, RAB11FIP4, MECP2, LRFN3, SERTAD3, MRPL48, STEEP1, HP1BP3, ELF2, PAOX, CHCHD4, HAUS7, OSER1, DOCK3,
PSD3, POLR2E, SLC24A1, LILRA5, C6orf120, MRPS17, OR2T8, ROCK2, TRMT10B, IL20RB, B3GALT2, CYRIB, EIF4B, FNDC4, MRGPRX1, PKNOX2, H2BC18, GYS2, PUS7L, COL13A1, VGLL1, HMGCR, PDE1A, FLI1, FXYD4,
ARHGAP17, UBE2B, FBXL9P, CD207, EFCAB6, TUSC2, ZFYVE26, ANKRD53, RGS12, IGFALS, SEMA3E, MAN1C1, ZNF274, CREBBP, CCDC89, GPHB5, ZDHHC1, PEX10, NFKB1, FPGT, PRPS2, SLC39A2, BEND7, CDH1, CNTN3,
RGS11, NPTX1, BRINP3, EPHB6, ARHGAP28, ELAPOR1, MIS18BP1, PIP5K1C, CYB561, SYNGR1, DIO2, PTK7, SLC25A43, DTX4, HS3ST2, TEKT5, GADD45A, PCDHGA1, RBM41, CCL24, DGKE, TAF9, TGFBR1, SPRED2, DHX16,
CABIN1, SOAT2, SYT1, RSL24D1, SLC25A20, GGA2, PIK3R6, NUP85, GRK3, PLPP7, POLR1H, TATDN2, HIGD1C, MEIS3, SEH1L, BRSK1, RHOBTB2, ZMIZ2, HTR5A, GRM3, EXD2, LEP, CHMP4C, RORB, PCDHA11,
RBM3, MALL, NEU3, OMD, RMDN1, MTA1, CEP152, PALS2, THAP7, CDC5L, ZFP64, BCORL1, TXK, SHISA4, RAPH1, EGR3, PCDHGA4, DLL4, SHARPIN, MYH3, SLC30A1, LGALS3, PGAM5, RAP1GDS1, GPR65,
SLAMF6, TPD52, SACK1F, NPNT, SLC24A2, DUSP3, PPP1R12A, DUSP6, SMYD5, MRGPRX2, TUSC1, SCGB1A1, CDCP2, TIMM8B, SATB1, SART1, JCAD, RAB38, TDRD9, RAC2, ATP6V0A4, KLHDC3, GRIK3, KCNB1, FUCA2,
ABRA, ZNF326, TUBA1B, IGFBP4, LY6D, RAB6B, VGLL4, EID1, MADD, SCHIP1, TBATA, ZSWIM4, KRT79, WDR72, GPANK1, BARX1, BHLHA9, PSMB8, TRPA1, HOXC12, MEOX1, GLP2R, UBL4A, UGT1A1, RALBP1,
TRNAU1AP, PHF24, FOXO3, RAG1, RAB11B, COX20, CFI, FEM1B, LARP4B, TBC1D22B, CSMD1, HSPH1, KIF22, POMGNT1, MORF4L2, TMEM178A, LRG1, DIXDC1, USP43, SLC35B3, PARP12, NR3C1, SLC26A9, BABAM2, GNPNAT1,
NRXN1, ZSCAN10, NT5C3B, NRM, PACS1, RAI14, FRAT2, MEIOB, FOXJ2, PRIMPOL, CYB5A, CALML5, SPAG5, FOSB, FCSK, CPLX3, ZGPAT, ABCB6, BMERB1, MYO1F, ENGASE, TMEM59L, ADORA1, RAB28, SUMO3,
PPP2R5E, FLOT1, AMHR2, SH3RF3, DDX20, ACSF3, CHSY3, CACNB1, TNFAIP3, KDM2A, BTLA, NUP35, DSG1, OR4D5, HOXB4, MAFB, FHIP1B, ZNF322, MAP3K5, CCDC87, E2F5, ZNF655, ZNF281, ZBTB34, CDCA5,
ADGRV1, TWNK, POLE, ARHGAP25, ARL13B, AIFM1, LRWD1, PCDHB8, FLAD1, TNFRSF25, PIP5K1A, MTO1, NUDT4, KRT77, NUP210L, KCNJ3, DKKL1, BMP5, ID2, LRIG3, DCTN5, FCAMR, PLXNA3, RFLNB, STRN4,
ANKRA2, OSBPL11, PSMC3IP, FSCN3, CCDC14, KIF6, B3GALT1, SERINC2, ANKRD33B, NFIB, CES4A, MAP3K9, RAB8A, ACIN1, ZFYVE1, POP4, PHC1, SHLD2, LINGO1, C1QB, MARVELD3, ALDOA, SMIM24, ARF1, RBP4,
GRIA2, WWC1, RILPL2, AQP2, MOB1B, HHIPL1, MIEF1, DOLPP1, EGF, DDX50, COXFA4L3, BTG2, GDF7, ARL16, POLR2C, ZNF638, CORO1A, MRPL53, MLPH, HSF2BP, F8, RGN, C2CD3, CORT, CNGA1,
SACK1A, ADGRA1, DHRS9, THBS2, SLC27A5, ZNF180, NEIL3, TLX3, STXBP5L, PLAUR, PIGW, RGS18, INTS13, PIM3, RXFP1, ZC3H14, ZCWPW1, JPT2, ANKRD9, CYB561D1, CDK5R2, ACSM5, ABLIM1, RAD21, SEMA4C,
CNBP, ADAMTS8, MTG2, ZNF559-ZNF177, FBXL16, RHOBTB1, PIEZO2, ADAM29, PDLIM5, RBIS, RNF20, PIAS4, LIPG, TAAR9, PPP6R1, MET, B3GALNT2, C21orf91, SLC30A4, CD34, RGS13, PPP1R18, GPD2, CACNB4, USP36,
SLC7A7, DNAJB9, ACVR1B, IER5L, RBMX, CIMIP4, SERINC1, SPTBN4, ASIC3, UBTD2, TMEM86A, SNRNP25, PNMT, PNLIP, ZFP2, ETV2, TRHDE, FMR1, AIG1, ASTL, AEBP2, CBR3, IL17D, ACTL6B, RUNX3,
DOK7, MLLT3, PCDHA4, TIMMDC1, TULP3

Low expression (729):
KRTCAP2, C12orf56, PLCB3, TMPRSS5, CREB3L1, GRHL2, ARF6, RTL4, BTK, PRLHR, LRRC43, KDM5D, MPZL3, NOBOX, MMP9, GLO1, PDIK1L, SHQ1, GLB1L2, MRGPRX3, WDR55, IFT52, PPIH, TAS2R38, METTL18,
BBOX1, MROH6, KLF11, CNOT6, TOP3B, GLI1, MMP11, ADAD2, BCHE, GEMIN5, SH2D1B, MYO3B, EIF3F, LRCH1, RASSF2, COLEC12, PTPMT1, TTC24, PRPF40B, LSM2, CBY3, EFL1, DERA, GKAP1, SHMT1,
GSTM2, MSH4, DNAJC1, ELOF1, HIBCH, OCEL1, RALA, CNGA2, LSM10, H2BC10, SLC16A9, LOC100506944, SCPEP1, MICALL2, ERI1, CALR3, ENO4, RAG2, LRRC27, AAR2, RADIL, KCTD21, SFXN2, APOC2, MIOX,
GSAP, MTR, BATF2, SRD5A3, NUDT1, FBXL4, TMEM171, SLC6A19, QTGAL, BSX, PPCDC, BDKRB1, CAPN9, THAP2, MKRN1, RNASEH2A, POSTN, CCDC85A, NUPR1, ADPRH, CLK2, METTL21A, KCTD14, TXNDC5, EFHD1,
CD320, ACTL6A, EPPK1, PPP1R13B, CASKIN2, LGR5, LIN9, PRDM5, GLMP, CTXN2, XKR8, LRRC49, RPP21, RIMKLA, GLI2, TNK1, VPS11, RAB39A, WNT7A, UPK1B, RHBDF2, SAXO4, NMU, RTKN2, ZC2HC1C,
BPHL, BBS2, DNMT3B, PLEKHF2, CAPN5, ITPKB, SIGLEC9, DMBT1, DCK, MYH14, FHDC1, FAHD1, GPRC5B, SUPT3H, MAGEL2, ANKRD2, SPATA18, LZIC, BBS7, PIGF, AAAS, SPRY1, DCBLD1, B3GNT8, CMC2,
CAPZA1, TAFA5, CTLA4, MGARP, HMGA1, TMPO, PEPD, TMC4, EML6, HAUS8, MRPS22, NCOA2, MYL6B, TOR1AIP1, CASP2, PIK3AP1, POLK, SNTG2, DPH6, ALS2, ARHGAP22, PRELID3B, IGFBP2, PIGB, DDX11,
VKORC1, FOSL1, RCSD1, ZNF780A, B3GAT3, SLC38A10, LY6G6C, LOC152586, PDGFRL, SEMA3D, TMUB1, XKR5, PLGRKT, SARNP, SPP1, LMCD1, ZNF23, CKB, MRPL50, BEX3, MEPCE, IRF4, COL14A1, GTF3C5, DPH7,
ASB9, ISG15, PCGF1, STK4, ADI1, RCC1, TMED3, MCC, CISD2, CACNB2, CPN1, ADAM28, ISOC1, RPL18A, GSX2, CXCL10, ZNF598, CNIH1, GPC4, FASTKD4, YTHDF2, EIF4ENIF1, BRI3, PHB1, SPRYD4,
CRYBG2, GIMAP4, NMB, TOP3A, CIB4, CD74, EPB41L5, TBCD, PDCD6, USP19, AKR1D1, VPS4B, RPS6KA6, HPSE2, C3, NEK5, ECH1, POLR3K, RFXANK, CAPN1, ABCG2, COL9A2, CYB561D2, ATG10, TRIM2,
MRPS21, TAF7L, GPX2, DDX47, ENPP5, FASTKD2, FILIP1L, IDNK, CBR4, ORMDL3, EEA1, FHAD1, TADA2B, NOP9, HAUS4, ART4, PIGK, SLC25A35, MYLK, GHR, C9orf85, SMARCD3, VPS4A, BLTP2, LYZ,
SHLD1, MMRN2, SYCE3, B3GALT5, IGHMBP2, MCUR1, MCRIP2, ZNF652, D2HGDH, LMX1A, BNIP2, NLRC3, UTP18, KIN, ESRP1, CHRM5, CLEC10A, HOMER3, ZFAND2A, COTL1, SERPINA5, TRMT1L, C12orf60, KIF26B, CC2D1B,
STKLD1, VSIG8, FZR1, SSR1, MRPS5, BORA, CD5L, TMEM207, ERCC6L, SERPINA9, C11orf97, AVPR2, SMAD2, C16orf54, LDHD, ADRA2C, NAA80, HMG20B, RAD51, SPEF1, HPS3, CASP14, RHOV, C12orf71, XPO5,
CAMSAP1, COL9A1, PAX2, ICAM1, RFK, MSX2, ARHGEF16, SCNM1, RPP30, STAB1, VWA1, DDX60, EMD, COA8, APOBEC4, TMPRSS11D, AP3S2, TGFB3, QNG1, OR51I2, ZDHHC4, PACRGL, PDK4, HAUS2, DPYD,
CEP120, OGFOD2, CXCL16, RIPK1, PLAAT5, PLG, RNASE6, NHS, C2orf42, SLC38A7, KCND3, ZC3H8, SEC24C, TSSK1B, GPC3, NIPSNAP1, TMEM229A, ENKD1, TMED4, NFATC1, VWA3A, SNAPIN, GORASP2, ENOX2, GK,
FASTKD5, DSC1, ACY3, CCL19, CYP2E1, NHERF1, RIOK1, EPN3, SPATA7, ALKBH3, PGK1, NIPAL4, HPN, GFI1B, FXR1, MED19, ADAM32, SDCBP2, ALKBH8, STK32A, GSTA3, CFAP418, MFN2, RNF121, MTTP,
UBLCP1, TMEM79, TCIRG1, LSM3, HGFAC, GPR37, PTPN22, ST8SIA2, POLR3E, PRELP, ZSCAN22, ITGB1BP1, ERICH6B, ATG9B, BMX, RPF2, INTS2, RCBTB2, MOSPD1, L2HGDH, AGRN, PLA1A, ISCU, TTC21A, APOE,
MACIR, TTLL10, PLK3, MRPS23, FLII, ODF2L, HPCAL1, ARL9, CDK18, TMEM45A, GREM1, TYW3, SEC24D, WDR43, NECAB2, ABCA2, SKAP1, AEN, TMC3, FAM174C, MISO1, CCDC93, PIGV, CCT4, ANAPC13,
SYPL1, RARS1, GNG7, BCKDK, KPNA7, ONECUT2, TXNRD3, OR4K1, RAB13, AXIN1, RAB11FIP3, COX4I2, TYW5, PEX14, ZNF219, WNT6, MICU3, DBI, UBE2T, FMNL3, IFNLR1, TMEM120B, TM9SF1, ASCL1, ATOX1,
STX17, COL2A1, CEP55, NOC3L, GTPBP10, MFSD2B, SS18, DPP6, TCF21, ZNF410, E4F1, ALKBH6, FKBP11, SENP1, EMILIN2, IFRD2, ADGRG3, UTP6, NUDT7, LAMB2, KCTD9, PCBP3, PSEN2, TRIM24, FAM149B1,
COMMD10, SFN, UGT2B28, CD44, SOX21, RPS6KB2, TIMP3, RPL30, GPRIN2, USP8, SLC16A4, NMRK1, DAPK2, TRAF7, IK, STEAP1, RAF1, METRN, METTL26, PABPC4, RHOG, RIPK3, PWWP2B, PECR, LILRB3,
GNRH1, NUDT21, LYSMD3, ETFDH, GLRA1, CAB39L, USP35, DHRS13, RPL28, KRT26, AUNIP, RPUSD4, TSHZ1, OR4M1, P3H2, LENG1, LCN6, FCER1A, FBXW10, MYC, TTC9C, ANKRD6, SOS1, TESK1, NSRP1,
FAM117A, DACH1, CAVIN4, CYP2U1, NFU1, GPR45, SIGLECL1, IFIT1, CDT1, EPO, PRKDC, GARIN5A, COMMD3-BMI1, NRROS, ANXA1, ATP6AP1, SNX20, MTRF1L, HBP1, TMEM128, CPTP, MUSK, PSKH1, RAX, HMCES,
TUFM, PAFAH1B3, DENND5A, MRGPRG, DHX40, KDM4D, LMNTD2, ABHD4, GEMIN4, CD200R1, C8orf76, ANKRD13D, UBE2Q2, ADAMTS17, LMOD2, EBPL, RRAD, H1-8, FRMD4A, NANOG, NGDN, RIN2, ACMSD, MEX3D, UBL5,
TCTA, QRSL1, PRMT6, JMJD8, CSHL1, LGALS8, LYZL1, TFPI, CANT1, RBBP8, LDLR, OSTF1, SGCA, PROK2, FETUB, RPL8, TSPAN10, BIRC5, KLHL32, GALNT1, ACTRT3, TMTC2, EXO5, ASB14, TMEM185A,
FAM162A, MYOF, PEG10, CIB3, TMEM38B, TLN1, TMEM106C, TRIM71, HSPA4L, SMIM23, GYS1, HAPLN2, NUP98, CENPQ, MAP3K19, PDE8A, IL24, DNAJB4, GAST, AARSD1, C14orf119, ETNPPL, C6orf136, MPDU1, FIG4,
ANKRD55, NXT2, CCDC169-SOHLH2, FBXL21P, XPC, EMG1, ADAMTS12, IDH2, ARMC6, KNSTRN, KPRP, SLC9A7, TIMCC, TBX15, ZPR1, UQCRC1, SNX6, RPL13, TLE2, MRPS28, LYPD3, LIM2, NAT10, CNN3, CCT7,
SERPINA3, EMC9, KNOP1, FNDC5, SLC4A9, AKAP8, SGPP1, CAPRIN1, SLC9A3, RPS12, GREB1L, PTGDS, PLBD1, EPHX1, PLD2, GTF3C1, RREB1, SH3BP1, LOX, KLHDC9, AP5B1, KCNE2, BOK, POLR2B, GTF3A,
MARF1, NDUFA7, FTH1, RBM45, NDUFAF2, DNAH7, GUCD1, P2RX6, CXCR5, DSP, GOLGA5, LIN7C, RRP12, TIGD3, ZHX1, HAT1, CRTAP, LRPAP1, ANKRD44, NAGK, ACE, SCARA5, CFAP100, POGLUT2, FLT1,
ITGAL, LDLRAP1, MOGAT2, ARMC2

Gene set: Retrosplenial area, dorsal part, layer 6b
